Disease: Bile Duct Neoplasms
Species: Homo sapiens
Database: Rat Genome Database disease ontology annotations
Description: Tumors or cancer of the BILE DUCTS.
Identifier: DOID:9002936
Synonyms: bile duct neoplasm
Parent terms: is a biliary tract benign neoplasm; is a bile duct disease
Child terms with annotated genes: bile duct cancer (2435); common bile duct neoplasm (8); bile duct adenoma (1)
Further genes annotated only to more specific terms: 2426
Evidence codes: EXP inferred from experiment; IDA direct assay; IEP expression pattern

Genes annotated directly (12):
- MKI67 (marker of proliferation Ki-67): disease progression, IEP PMID:9869516
- NCAM1 (neural cell adhesion molecule 1): IDA PMID:9851639 | disease progression, IEP PMID:8501910
- MET (MET proto-oncogene, receptor tyrosine kinase): IEP PMID:15892172
- ZNF667-AS1 (ZNF667 antisense RNA 1): EXP from CTD PMID:29707199
- MUC16 (mucin 16, cell surface associated): IEP PMID:1657243
- RUNX3 (RUNX family transcription factor 3): IDA PMID:15471559
- MGMT (O-6-methylguanine-DNA methyltransferase): severity, IEP PMID:11986189
- ASPH (aspartate beta-hydroxylase): IEP PMID:16673309
- FSCN1 (fascin actin-bundling protein 1): disease progression, IEP PMID:17419223
- MUC4 (mucin 4, cell surface associated): disease progression, IEP PMID:16857800
- IL6 (interleukin 6): disease progression, IEP PMID:17617204
- EGFR (epidermal growth factor receptor): EXP from CTD PMID:17341899
